GO term: gamma-butyrobetaine dioxygenase activity
Species: Aspergillus nidulans FGSC A4
Database: Gene Ontology annotations
Description: Catalysis of the reaction: 2-oxoglutarate + 4-(trimethylammonio)butanoate + O2 = carnitine + CO2 + succinate.
Identifier: GO:0008336
Synonyms: g-butyrobetaine dioxygenase activity; gamma-butyrobetaine,2-oxoglutarate dioxygenase activity
Parent terms: is a 2-oxoglutarate-dependent dioxygenase activity
Aspect: molecular function
Evidence codes: IBA biological aspect of ancestor

Genes annotated directly (2):
- ANIA_07568 (putative Gamma-butyrobetaine hydroxylase subfamily): enables, IBA
- ANIA_04620 (uncharacterized protein): enables, IBA
